Organism: Homo sapiens
Source: Harmonizome dataset DisGeNET Gene-Disease Associations
Set type: disease
Association: gene-disease associations curated from genetic association studies
Measurement: genetic association by data aggregation from genome-wide association and other genetic association studies

Genes (52):
- MKS1 (MKS transition zone complex subunit 1)
- B9D1 (B9 domain containing 1)
- PALB2 (partner and localizer of BRCA2)
- RAD51 (RAD51 recombinase)
- FANCD2 (FA complementation group D2)
- RFC2 (replication factor C subunit 2)
- B9D2 (B9 domain containing 2)
- FANCM (FA complementation group M)
- RFWD3 (ring finger and WD repeat domain 3)
- MAD2L2 (mitotic arrest deficient 2 like 2)
- FANCC (FA complementation group C)
- FANCL (FA complementation group L)
- CEP290 (centrosomal protein 290)
- CLIP2 (CAP-Gly domain containing linker protein 2)
- RAD51C (RAD51 paralog C)
- UBE2T (ubiquitin conjugating enzyme E2 T)
- BAZ1B (bromodomain adjacent to zinc finger domain 1B)
- CC2D2A (coiled-coil and C2 domain containing 2A)
- TBL2 (transducin beta like 2)
- FANCA (FA complementation group A)
- FANCE (FA complementation group E)
- WT1 (WT1 transcription factor)
- RPGRIP1L (RPGRIP1 like)
- BRCA1 (BRCA1 DNA repair associated)
- BRIP1 (BRCA1 interacting DNA helicase 1)
- XRCC2 (X-ray repair cross complementing 2)
- SLX4 (SLX4 structure-specific endonuclease subunit)
- CEP55 (centrosomal protein 55)
- TCTN2 (tectonic family member 2)
- FANCF (FA complementation group F)
- GTF2IRD1 (GTF2I repeat domain containing 1)
- FANCB (FA complementation group B)
- CSPP1 (centrosome and spindle pole associated protein 1)
- TMEM107 (transmembrane protein 107)
- RPGRIP1 (RPGR interacting protein 1)
- PAX6 (paired box 6)
- FANCG (FA complementation group G)
- TMEM216 (transmembrane protein 216)
- LIMK1 (LIM domain kinase 1)
- BDNF (brain derived neurotrophic factor)
- FOXE3 (forkhead box E3)
- PITX2 (paired like homeodomain 2)
- FOXC1 (forkhead box C1)
- NDP (norrin cystine knot growth factor NDP)
- ERCC4 (ERCC excision repair 4, endonuclease catalytic subunit)
- WDPCP (WD repeat containing planar cell polarity effector)
- TMEM67 (transmembrane protein 67)
- GTF2I (general transcription factor IIi)
- BRCA2 (BRCA2 DNA repair associated)
- TMEM231 (transmembrane protein 231)
- ELN (elastin)
- FANCI (FA complementation group I)

Gene set: Aplasia/Hypoplasia Of The Iris
Absence or underdevelopment of the iris. (Human Phenotype Ontology, HP_0008053)
Link: https://www.disgenet.org/browser/0/1/0/C4024748
